urethral gland of pelvic urethra of female
Mus musculus, Alliance of Genome Resources curated wild-type expression

The urethral gland of pelvic urethra of female (syn: Skene's gland) (TS:27-TS:28). Epithelial urethral glands develop from the epithelium of the urethra. Develop from female urethral gland bud (TS:24-TS:26 and become female urethral gland (TS:27-TS:28) which is subdivided into urethral gland of pelvic urethra of female (part of the pelvic urethra) and urethral gland of clitoral urethra (part of the clitoral urethra).

Identifier: EMAPA:36133
Parent terms: part of pelvic urethra of female; part of female urethral gland
Aspect: anatomical structure

Genes expressed here (2):
- Krt13 (keratin 13): (TS28, immunohistochemistry) PMID:25968320
- Trp63 (transformation related protein 63): (TS28, immunohistochemistry) PMID:25968320
